Glycolysis
Mus musculus, PathWhiz, Enrichment Map gene sets

Identifier: PW000146
Note: members projected from human orthologs

Genes (13):
- Aldoa (aldolase A, fructose-bisphosphate)
- Bpgm (2,3-bisphosphoglycerate mutase)
- Eno1b (enolase 1B, retrotransposed)
- G6pc1 (glucose-6-phosphatase catalytic subunit 1)
- Galm (galactose mutarotase)
- Gpi1 (glucose-6-phosphate isomerase 1)
- Hk2 (hexokinase 2)
- Pfkm (phosphofructokinase, muscle)
- Pgam1 (phosphoglycerate mutase 1)
- Pgam2 (phosphoglycerate mutase 2)
- Pgk1 (phosphoglycerate kinase 1)
- Pklr (pyruvate kinase liver and red blood cell)
- Slc2a2 (solute carrier family 2 (facilitated glucose transporter), member 2)
